Gene set: regulation of lymphocyte apoptotic process
Species: Homo sapiens
Database: Harmonizome dataset GO Biological Process Annotations 2015
Description: Any process that modulates the occurrence or rate of lymphocyte death by apoptotic process. (Gene Ontology, GO_0070228)
Link: http://amigo.geneontology.org/amigo/term/GO:0070228
Set type: biological process

Genes (51):
CASP8, CCL5, AURKB, P2RX7, TSC22D3, LGALS16, IL2, RIPK3, FNIP1, PTEN, BCL6, RAG1, BIRC7, RORC, ADA, JAK3, IL10, NOC2L, IRS2, GPAM, BTK, CD74, CD274, BAX, DOCK8,
FOXP1, ZC3H8, BLM, PDCD1, LYN, LGALS3, MIF, TGFB2, PDCD7, TP53, SLC46A2, HSH2D, BCL10, IDO1, NFKBID, PRELID1, CD3G, ADAM8, CD27, SIGLEC1, PIP, PRKCQ, WNT5A, HIF1A, BMP4,
FADD
